# congenital lipoid adrenal hyperplasia due to STAR deficency

Organism: Homo sapiens
Source: GenCC gene-disease validity submissions

Genes (1):
- STAR (steroidogenic acute regulatory protein): strong (autosomal recessive, Labcorp Genetics (formerly Invitae)) PMID:1661294 PMID:8948562; definitive (autosomal recessive, Myriad Women's Health); strong (autosomal recessive, PanelApp Australia) PMID:7892608 PMID:8634702; definitive (autosomal recessive, G2P) PMID:7892608 PMID:8634702; 1 more

Identifier: MONDO:0008725
